Organism: Bos taurus
Source: Gene Ontology annotations
Aspect: molecular function
Evidence codes: IBA biological aspect of ancestor; IEA electronic annotation; ISS sequence or structural similarity

Genes annotated directly (2):
- SLC38A2 (solute carrier family 38 member 2): enables, ISS; IEA
- SLC6A9 (solute carrier family 6 member 9): enables, IEA; IBA

Genes annotated directly: enables, IEA (5):
LOC515755 SLC6A6 SLC6A1 SLC6A13 SLC6A11

Further genes annotated to more specific terms (11):
SLC6A8 SLC6A20 SLC6A12 SLC1A7 SLC38A7 SLC1A1 SLC1A3 SLC6A15 SLC6A5 SLC6A17 E1BHC0

GO term: amino acid:sodium symporter activity
Enables the transfer of a solute or solutes from one side of a membrane to the other according to the reaction: amino acid(out) + Na+(out) = amino acid(in) + Na+(in).
Identifier: GO:0005283
Synonyms: sodium/excitatory amino acid symporter activity; sodium:amino acid symporter activity
Parent terms: is a amino acid:monoatomic cation symporter activity; is a solute:sodium symporter activity
Child terms with annotated genes: neutral L-amino acid:sodium symporter activity (6); proline:sodium symporter activity (4); gamma-aminobutyric acid:sodium:chloride symporter activity (6); glutamate:sodium symporter activity (3); alanine:sodium symporter activity (4); neutral L-amino acid:sodium:chloride symporter activity (1)
